Signature: StemCell_Brendel05_22genes
Species: Homo sapiens
Database: GeneSigDB
Description: TABLE 2b. GENES THAT WERE FOUND TO BE UPREGULATED AND DOWNREGULATED IN MSC VERSUS SKIN FIBROBLASTS Downregulated genes
Tissue: Stem Cell
Study organism: Human
Platform: Custom cDNA Array
Source paper: PMID 16355723, table2b1

Genes (21):
SWAP70, CTSC, MATN2, LPXN, DNM1, AEBP1, GPRC5B, MAFB, DKK3, COL4A2, GREM1, CNTN3, BCL11B, CNTN1, CD55, FABP3, DPT, ECM1, FOXF2, PPARGC1A, PSG3
